Organism: Mus musculus
Source: NCI-Nature Pathway Interaction Database, Enrichment Map gene sets
Note: members projected from human orthologs

Genes (44):
Akt1, Akt2, Cav1, Cbl, Crk, Dok1, Eif4ebp1, Exoc1, Exoc2, Exoc3, Exoc4, Exoc5, Exoc6, Exoc7, F2rl2, Foxo3, Grb10, Grb14, Grb2, Hras, Inpp5d, Ins2, Insr, Irs1, Nck1,
Nck2, Pard6a, Pdpk1, Pik3ca, Pik3r1, Prkci, Prkcz, Ptpn1, Ptpn11, Ptpra, Rapgef1, Rasa1, Rhoq, Sgk1, Sh2b2, Shc1, Sorbs1, Sos1, Trip10

Pathway: Insulin Pathway
